BH4-deficient hyperphenylalaninemia D
Rattus norvegicus, Rat Genome Database disease ontology annotations

A tetrahydrobiopterin (BH4)-deficient hyperphenylalaninemia that is characterized by mild transient hyperphenylalaninemia often detected by newborn screening and that has material basis in homozygous or compound heterozygous mutation in the PCBD gene, which encodes an enzyme involved in the salvage pathway for BH4, on chromosome 10q22.

Identifier: DOID:0081131
Synonyms: CADH deficiency; HPABH4D; HYPERPHENYLALANINEMIA, TETRAHYDROBIOPTERIN-DEFICIENT, DUE TO PTERIN-4-ALPHA-CARBINOLAMINE DEHYDRATASE DEFICIENCY; Hyperphenylalaninemia with Primapterinuria; PCBD DEFICIENCY; pterin-4 alpha-carbinolamine dehydratase 1 deficiency
Parent terms: is a autosomal recessive disease; is a tetrahydrobiopterin (BH4)-deficient hyperphenylalaninemia; is a phenylketonuria
Evidence codes: ISO sequence orthology

Genes annotated directly (1):
- Pcbd1 (pterin-4 alpha-carbinolamine dehydratase 1): ISO from OMIM; ISO from ClinVar PMID:24204001
